Organism: Sus scrofa
Source: Gene Ontology annotations
Aspect: biological process
Evidence codes: IBA biological aspect of ancestor; IEA electronic annotation

Genes annotated directly (2):
- PKP2 (plakophilin 2): involved in, IBA
- DSP (desmoplakin): involved in, IEA

Further genes annotated to more specific terms (8):
DSC1 PKP3 JUP SNAI2 CDH1 PKP1 PRKCA DSG3

GO term: desmosome organization
A process that is carried out at the cellular level which results in the assembly, arrangement of constituent parts, or disassembly of a desmosome. A desmosome is a patch-like intercellular junction found in vertebrate tissues, consisting of parallel zones of two cell membranes, separated by an space of 25-35 nm, and having dense fibrillar plaques in the subjacent cytoplasm.
Identifier: GO:0002934
Parent terms: is a cell-cell junction organization
Child terms with annotated genes: desmosome assembly (7); desmosome maintenance (3); desmosome disassembly (1)
